Organism: Homo sapiens
Source: Enrichr library Rare Diseases GeneRIF Gene Lists
Set type: genes associated with a disease
Resource: https://www.ncbi.nlm.nih.gov/gene/about-generif

Genes (28):
FGF3, MATN3, STAT1, PTK2B, LMAN1, NPR2, SLC26A2, COL2A1, CDKN1A, FGFR3, PLCG1, SPRED2, IHH, GRB10, CCND1, PTH1R, PTHLH, STAT5B, BMP8B, SPRY2, NPPC, SHOX, COL9A3, COMP, XYLT1,
MATN1, FGFR2, SPRY4

Set: Achondroplasia
